Organism: Homo sapiens
Source: Enrichr library DisGeNET
Set type: genes associated with a disease
Resource: https://www.disgenet.org

Genes (51):
ABCA4, ABCG2, ADAM9, ADAMTS18, AHI1, AIPL1, ALMS1, ALPG, ATXN7, CACNA1F, CACNA2D4, CDH3, CDHR1, CEP290, CERKL, CFAP418, CNGA3, CNNM4, CORD8, CRB1, CRX, ERG, GUCA1A, GUCA1B, GUCA2A,
GUCY2D, KCNV2, LZTFL1, NRG4, PCYT1A, PDE6C, PDE6H, PHEX, PITPNM3, POC1B, PROM1, PRPH, PRPH2, RAB28, RANGAP1, RAX2, RIMS1, RPGR, RPGRIP1, SEMA4A, SLC19A2, TST, TTLL5, TULP1, TULP2,
UNC119

Gene list: Cone-Rod Dystrophies
